Organism: Homo sapiens
Source: Enrichr library BioPlex 2017
Set type: proteins that physically interact with the named protein or belong to its complex
Resource: http://bioplex.hms.harvard.edu/

Genes (20):
- BLOC1S2 (biogenesis of lysosomal organelles complex 1 subunit 2)
- CAVIN1 (caveolae associated protein 1)
- CCDC85B (coiled-coil domain containing 85B)
- COP1 (COP1 E3 ubiquitin ligase)
- DTNBP1 (dystrobrevin binding protein 1)
- EXOC1 (exocyst complex component 1)
- EXOC7 (exocyst complex component 7)
- FAAP100 (FA core complex associated protein 100)
- FNTA (farnesyltransferase, CAAX box, subunit alpha)
- GSK3B (glycogen synthase kinase 3 beta)
- PGGT1B (protein geranylgeranyltransferase type I subunit beta)
- POC1A (POC1 centriolar protein A)
- PRMT3 (protein arginine methyltransferase 3)
- RABGAP1 (RAB GTPase activating protein 1)
- RGPD5 (RANBP2 like and GRIP domain containing 5)
- RGPD8 (RANBP2 like and GRIP domain containing 8)
- SNAPIN (SNAP associated protein)
- SPAG5 (sperm associated antigen 5)
- TRAF3 (TNF receptor associated factor 3)
- UTF1 (undifferentiated embryonic cell transcription factor 1)

Gene set: TSKS
